# Inositol Metabolism

Organism: Rattus norvegicus
Source: PathWhiz, Enrichment Map gene sets
Note: members projected from human orthologs

Genes (15):
- Ambra1 (autophagy and beclin 1 regulator 1)
- Becn1 (beclin 1)
- Cct3 (chaperonin containing TCP1 subunit 3)
- Impa1 (inositol monophosphatase 1)
- Inpp1 (inositol polyphosphate-1-phosphatase)
- Isyna1 (inositol-3-phosphate synthase 1)
- Itpk1 (inositol-tetrakisphosphate 1-kinase)
- Itpka (inositol-trisphosphate 3-kinase A)
- Miox (myo-inositol oxygenase)
- Pi4ka (phosphatidylinositol 4-kinase alpha)
- Pik3r4 (phosphoinositide-3-kinase, regulatory subunit 4)
- Plcd1 (phospholipase C, delta 1)
- Ptpmt1 (protein tyrosine phosphatase, mitochondrial 1)
- Sacm1l (SAC1 like phosphatidylinositide phosphatase)
- Vac14 (VAC14 component of PIKFYVE complex)

Identifier: PW088261
